Pemphigus Foliaceus
Homo sapiens, DisGeNET, all sources

UMLS: C0263313
Class: Disease or Syndrome

Score 0.3 or more (1):
- C3 (complement C3)

Score 0.1 to 0.3 (2):
DSG1, DSG3

Score below 0.1, mostly text-mined (48):
HLA-DRB1, RBM45, CTLA4, TNF, CD86, GEM, IL6, KIR3DL1, LAIR2, VEGFA, TNFSF13B, ICOS, CD1D, CD19, MS4A1, CD40, CD40LG, CD59, CR1, EGFR, ENG, EPHB2, FCAR, HLA-A, HLA-C,
HLA-DQA1, HSPA1L, HSPA4, KIR3DL2, KIR3DS1, LAIR1, LTA, NKG7, PRKCA, PRKCB, MAPK1, TRAF2, EIF2AK3, KLRG1, CD226, LILRB1, FOXP3, KRT20, SPAG16, PRRT2, LENG8, MIR338, MIR584
